Organism: Homo sapiens
Source: Rat Genome Database disease ontology annotations
Evidence codes: IAGP association of genotype and phenotype

Genes annotated directly (1):
- RPS15A (ribosomal protein S15a): IAGP from ClinVar; IAGP from OMIM

Disease: Diamond-Blackfan anemia 20
A Diamond-Blackfan anemia that has material basis in heterozygous mutation in the RPS15A gene on chromosome 16p12.3.
Identifier: DOID:0111891
Synonyms: DBA20; RPS15A-related Diamond-Blackfan anemia
Parent terms: is a autosomal dominant disease; is a Diamond-Blackfan anemia
